ATP Biosynthetic Process (GO:0006754)
Homo sapiens, Enrichr library GO Biological Process 2026

Set type: genes annotated to a Gene Ontology biological process
Resource: http://www.geneontology.org/

Genes (27):
ALDOA ATP5F1A ATP5F1B ATP5F1C ATP5F1D ATP5F1E ATP5MC1 ATP5MC2 ATP5MC3 ATP5ME ATP5MF ATP5MG ATP5MGL ATP5MJ ATP5MK ATP5PB ATP5PD ATP5PF ATP5PO COX11 MT-ATP6 MT-ATP8 NUDT2 PRKAG2 SLC25A13
TGFB1 VPS9D1
